# GOBP_NEGATIVE_REGULATION_OF_MEIOTIC_CELL_CYCLE_PHASE_TRANSITION

Organism: Mus musculus
Source: MSigDB 2026.2.Mm, GO biological process

negative regulation of meiotic cell cycle phase transition

Members (8):
Chfr, Mos, Ovol1, Pdik1l, Pkmyt1, Stk35, Ttk, Zwint

Exact source: GO:1901994
